Organism: Homo sapiens
Source: miEAA, miRTarBase mature

microRNAs (1):
hsa-miR-27a-3p

microRNA set: MYT1
